GOBP_BILE_ACID_AND_BILE_SALT_TRANSPORT
Mus musculus, MSigDB 2026.2.Mm, GO biological process

bile acid and bile salt transport

Exact source: GO:0015721

Members (31):
Abcb11, Abcc2, Abcc3, Abcc4, Abcd3, Aqp8, Aqp9, Arv1, Atp8b1, Ceacam1, Ceacam2, Hnf1a, Mip, Slc10a1, Slc10a2, Slc10a3, Slc10a4, Slc10a5, Slc10a6, Slc10a7, Slc51a, Slc51b, Slco1a1, Slco1a4, Slco1a5,
Slco1a6, Slco1a7, Slco1a8, Slco1b2, Slco1c1, Slco2b1
